Organism: Drosophila melanogaster
Source: Alliance of Genome Resources curated wild-type expression
Further genes annotated only to more specific terms: 565

Genes expressed here (30):
- loco (locomotion defects): (dorsal closure stage, in situ reporter) PMID:10079238; (embryonic stage 14, RNA in situ) PMID:10079238; 21 more
- myo (myoglianin): (larval stage, northern) PMID:10446278; (embryonic stage 14, northern) PMID:10446278
- nrv2 (nervana 2): (adult stage, in situ reporter) PMID:11691629; (pupal stage P6, in situ reporter) PMID:11691629; 29 more
- bnb (bangles and beads): (embryonic stage, RNA in situ) PMID:2693037
- cpo (couch potato): (embryonic stage, immunohistochemistry) PMID:1427076
- pros (prospero): (embryonic stage, immunohistochemistry) PMID:1540176; (embryonic stage, immunohistochemistry) PMID:1720353; 1 more
- Vdup1 (Vitamin D[[3]] up-regulated protein 1): (third instar larval stage, immunohistochemistry) PMID:18262515; (dorsal closure stage, immunohistochemistry) PMID:18262515; 5 more
- vvl (ventral veins lacking): (embryonic stage, transcript expression) PMID:1673230
- gcm: (embryonic stage 15, in situ reporter) PMID:11124116; (embryonic stage 15, in situ reporter) PMID:10603342; 52 more
- Eip63E (Ecdysone-induced protein 63E): (embryonic stage, northern) PMID:8930898
- ort (ora transientless): (adult stage, in situ reporter) PMID:18957224
- axo (axotactin): (embryonic stage 13, RNA in situ) PMID:10037607; (embryonic stage 15, RNA in situ) PMID:10037607; 4 more
- tim (timeless): (adult stage, protein expression) PMID:16510731
- LanA (Laminin A): (embryonic stage, protein expression) PMID:1425586
- HisCl1 (Histamine-gated chloride channel subunit 1): (adult stage, RT-PCR) PMID:18632929
- cry (cryptochrome): (adult stage, immunohistochemistry) PMID:18399544
- per (period): (adult stage, immunohistochemistry) PMID:16510731; (adult stage, immunohistochemistry) PMID:16856134
- Ddc (Dopa decarboxylase): (third instar larval stage, immunohistochemistry) PMID:3119425
- VGlut (Vesicular glutamate transporter): (adult stage, in situ reporter) PMID:18957224
- Delta (delta): (larval stage, immunohistochemistry) PMID:8330521
- AdoR (Adenosine receptor): (adult stage, in situ reporter) PMID:30799021
- ana (anachronism): (larval stage, transcript expression) PMID:7916657; (larval stage, protein expression) PMID:7916657
- Nrx-IV (Neurexin IV): (embryonic stage 14, northern) PMID:8978610; (embryonic stage 15, northern) PMID:8978610; 6 more
- repo (reversed polarity): (embryonic stage 14, in situ reporter) PMID:15282154; (embryonic stage 14, in situ reporter) PMID:12642488; 24 more
- Eaat2 (Excitatory amino acid transporter 2): (embryonic stage 16, northern) PMID:9989583; (embryonic stage 15, northern) PMID:9989583
- LanB1 (LanB1): (embryonic stage 15, immunohistochemistry) PMID:10705444; (embryonic stage, immunohistochemistry) PMID:1425586
- drl (derailed): (third instar larval stage, in situ reporter) PMID:11335107; (prepupal stage, in situ reporter) PMID:11335107; 1 more
- elav (embryonic lethal abnormal vision): (embryonic stage 12, immunohistochemistry) PMID:17994541
- Atpalpha (Na pump alpha subunit): (third instar larval stage, in situ reporter) PMID:11691629
- Psc (Posterior sex combs): (adult stage, in situ reporter) PMID:20434990

Structure: glial cell
A supporting cell of the nervous system.
Identifier: FBbt:00005144
Parent terms: is a somatic cell; part of nervous system
Child terms with annotated genes: larval glial cell (217); CNS glial cell (427); midline glial cell (158); PNS glial cell (122); surface glial cell (208); larval lateral VNC glial cell (187); undifferentiated glial cell (249); adult glial cell (154); longitudinal glial cell (42)
